Relations of Homo sapiens MIR107 in curated interaction databases, through Pathway Commons

MIR107 interacts with AGO2 (BioGRID) [PMID 29955039]; AIMP1 (BioGRID) [PMID 28431233]; AIMP2 (BioGRID) [PMID 28431233]; AQR (BioGRID) [PMID 28431233]; ATF1 (BioGRID) [PMID 28431233]; C1QBP (BioGRID) [PMID 28431233]; CDC5L (BioGRID) [PMID 28431233]; CELF1 (BioGRID) [PMID 28431233]; CPSF1 (BioGRID) [PMID 28431233]; DARS1 (BioGRID) [PMID 28431233]; DDX1 (BioGRID) [PMID 28431233]; DDX21 (BioGRID) [PMID 28431233]; DDX3X (BioGRID) [PMID 28431233]; DDX3Y (BioGRID) [PMID 28431233]; DHX36 (BioGRID) [PMID 28431233]; DHX37 (BioGRID) [PMID 28431233]; EDC4 (BioGRID) [PMID 28431233]; EIF2AK2 (BioGRID) [PMID 28431233]; EPRS1 (BioGRID) [PMID 28431233]; ERAL1 (BioGRID) [PMID 28431233]; FAM98A (BioGRID) [PMID 28431233]; FUS (BioGRID) [PMID 28431233]; G3BP2 (BioGRID) [PMID 28431233]; HNRNPA0 (BioGRID) [PMID 28431233]; HNRNPA1 (BioGRID) [PMID 28431233].
MIR107 interacts with HNRNPA2B1 (BioGRID) [PMID 28431233]; HNRNPA3 (BioGRID) [PMID 28431233]; HNRNPF (BioGRID) [PMID 28431233]; HNRNPH1 (BioGRID) [PMID 28431233]; HNRNPH2 (BioGRID) [PMID 28431233]; HNRNPH3 (BioGRID) [PMID 28431233]; HNRNPK (BioGRID) [PMID 28431233]; HNRNPL (BioGRID) [PMID 28431233]; HNRNPM (BioGRID) [PMID 28431233]; HNRNPR (BioGRID) [PMID 28431233]; IARS1 (BioGRID) [PMID 28431233]; IGF2BP1 (BioGRID) [PMID 28431233]; IGF2BP2 (BioGRID) [PMID 28431233]; IGF2BP3 (BioGRID) [PMID 28431233]; KARS1 (BioGRID) [PMID 28431233]; LARP7 (BioGRID) [PMID 28431233]; LARS1 (BioGRID) [PMID 28431233]; LIN28A (BioGRID) [PMID 28431233]; LIN28B (BioGRID) [PMID 28431233]; LRPPRC (BioGRID) [PMID 28431233]; MARS1 (BioGRID) [PMID 28431233]; MATR3 (BioGRID) [PMID 28431233]; NOL6 (BioGRID) [PMID 28431233]; NONO (BioGRID) [PMID 28431233]; NUDT21 (BioGRID) [PMID 28431233].
MIR107 interacts with NUFIP2 (BioGRID) [PMID 28431233]; P3H1 (BioGRID) [PMID 28431233]; PDCD11 (BioGRID) [PMID 28431233]; PGAM5 (BioGRID) [PMID 28431233]; PRMT1 (BioGRID) [PMID 28431233]; PTBP1 (BioGRID) [PMID 28431233]; PTBP3 (BioGRID) [PMID 28431233]; PUF60 (BioGRID) [PMID 28431233]; PUM1 (BioGRID) [PMID 28431233]; QARS1 (BioGRID) [PMID 28431233]; RARS1 (BioGRID) [PMID 28431233]; RBFOX2 (BioGRID) [PMID 28431233]; RBM10 (BioGRID) [PMID 28431233]; RBM14 (BioGRID) [PMID 28431233]; RBM14-RBM4 (BioGRID) [PMID 28431233]; RBM17 (BioGRID) [PMID 28431233]; RTCB (BioGRID) [PMID 28431233]; SF3A1 (BioGRID) [PMID 28431233]; SF3A3 (BioGRID) [PMID 28431233]; SF3B1 (BioGRID) [PMID 28431233]; SF3B2 (BioGRID) [PMID 28431233]; SF3B3 (BioGRID) [PMID 28431233]; SF3B4 (BioGRID) [PMID 28431233]; SFPQ (BioGRID) [PMID 28431233]; SUGP2 (BioGRID) [PMID 28431233].
MIR107 interacts with SYMPK (BioGRID) [PMID 28431233]; SYNCRIP (BioGRID) [PMID 28431233]; TAF15 (BioGRID) [PMID 28431233]; TRA2A (BioGRID) [PMID 28431233]; TRA2B (BioGRID) [PMID 28431233]; U2SURP (BioGRID) [PMID 28431233]; UPF1 (BioGRID) [PMID 28431233]; UTP20 (BioGRID) [PMID 28431233]; YBX1 (BioGRID) [PMID 28431233]; YBX3 (BioGRID) [PMID 28431233]; ZNF346 (BioGRID) [PMID 28431233].